Transcription factor: Rfx4 (regulatory factor X, 4 (influences HLA class II expression))
Species: Mus musculus
Database: TFLink, small-scale evidence

Targets (1):
- Msi1 (musashi RNA-binding protein 1): inferred by curator [TRRUST]; PMID 29087512, 25058468
